# PMC9675452-jciinsight-7-162101-s237.xlsx-DEGs-Hs Hipp Term-v-Pre Up

Organism: Homo sapiens
Source: Enrichr library Rummagene signatures
Set type: gene sets mined from supplementary tables of open-access papers
Resource: https://rummagene.com/

Labelled up (326):
ABCA2, ABTB1, ACSBG1, ACSS1, ADAMTS4, ADGRA1, AHNAK, AIFM3, AKR7A2, AKR7A3, AKR7L, ALAD, ALDH1A1, ALDOA, ALDOC, AMPD3, ANKRD9, ANXA11, ANXA6, APOD, APOL1, APOL2, ARC, ARHGEF37, ARHGEF4,
ARRDC2, ASIC4, ASPDH, ASS1, AVPI1, B2M, B3GNT7, BBLN, BCAM, BCAS1, BCL2L2, BHLHE40, BHLHE41, BST2, C1QL1, C1QTNF1, C1S, CA11, CA2, CA4, CABP1, CBX7, CCDC28A, CCDC85B, CCND1,
CDH20, CDK18, CEBPA, CEBPB, CEMIP, CHAD, CHADL, CHCHD10, CHI3L1, CIT, CLDN11, CLU, CMTM5, CNN1, CNP, COBL, COL5A3, COL9A3, COLEC12, COPZ2, COX7A1, CPLX3, CPT1A, CSRP1, CX3CL1,
CYP2J2, CYP46A1, CYS1, DBP, DDIT3, DEXI, DGKQ, DTNA, EEIG1, EFEMP1, EGR1, ELL2, EML2, ENPP6, EPAS1, EPB41L2, ERBB3, ETS2, FABP6, FAIM2, FAM107A, FAM162A, FAM174A, FAXDC2, FBXL16,
FBXO2, FGF1, FHL5, FOXO4, FXYD1, GABRD, GAL3ST1, GALNT15, GAS2L1, GFAP, GIMAP7, GJB6, GNG7, GNPTG, GPR17, GPR37L1, GPRC5B, GRAMD2A, GRIN2C, GSN, GUK1, H2AC4, H2AC8, HAP1, HAPLN2,
HHATL, HIPK2, HLA-DMA, HLF, HRC, HRCT1, HSBP1L1, HSD17B6, IFI27, IFI27L1, IFI27L2, IFIT1, IFIT1B, IFIT3, IGFBP7, IGIP, IL34, ILRUN, IQSEC1, IRAG1, ISG15, ITM2C, ITPK1, ITPKA, JADE2,
JOSD2, KANK1, KANK2, KCNJ10, KCNJ4, KIF1C, KLF16, KLF9, KRT17, LAYN, LDHD, LGI3, LGI4, LHPP, LINGO3, LMAN1L, LMOD1, LMTK1, LYRM9, LYVE1, MAG, MAL, MBNL2, MBP, MCAM,
MCRIP2, MGLL, MGP, MOBP, MOG, MRO, MT1X, MT2A, MT3, MTFP1, MYBPC1, MYH11, MYH14, MYL3, MYL9, MYLK, MYRF, NACC2, NDUFA7, NDUFAF8, NEU4, NKX6-2, NUDT18, NWD1, OAF,
OLIG1, OSBPL1A, P2RX2, PADI2, PAPLN, PAQR6, PAQR8, PARP3, PDE7B, PEBP4, PLA2G5, PLAAT3, PLAC9, PLCD3, PLEKHB1, PLEKHG3, PLLP, PLXNB3, POLD4, PPARD, PPFIA4, PPP1R12C, PPP1R14A, PPP1R1B, PPP6R1,
PRELP, PRODH, PRR18, PRSS1, PRSS2, PRSS3, PRSS3P2, PTGDS, PTH1R, PYGM, RAMP1, RAPGEF4, RASL10B, RASL12, RASSF3, RASSF5, REEP6, RENBP, RGN, RGS16, RHBDL1, RHBDL3, RILP, RIN1, RNASE1,
RNF208, ROM1, RPS6KA4, RRAD, RRBP1, RTKN, S100A1, S100A13, S100A6, S100B, SAMD4A, SASH1, SDC4, SDS, SDSL, SEC14L2, SEMA3B, SEPTIN8, SHANK3, SHROOM1, SIRPA, SLC1A2, SLC25A18, SLC48A1, SLC6A1,
SNTA1, SOD3, SOX10, SPACA6, SPARCL1, SPOCK2, SPX, SRPK3, ST6GALNAC6, STAC2, STAT6, SYT12, SYTL2, TACC1, TAMALIN, TCF7L2, TEF, TESC, TFEB, THSD4, TMC6, TMEM141, TMEM184B, TMEM235, TMEM278,
TMEM38A, TMEM63A, TNFSF12, TNFSF12-TNFSF13, TNFSF13, TNK2, TNS3, TPCN1, TPD52L1, TPI1, TSPOAP1, TTR, TUBA4A, TUBG2, VAMP1, VAMP5, VAMP8, VWA5B2, WIF1, XAF1, XYLT2, ZBTB7A, ZBTB7B, ZCCHC24, ZNF385A,
ZNF467

Study: PMC9675452
